# prp19 complex

Organism: Homo sapiens
Source: Harmonizome dataset COMPARTMENTS Text-mining Protein Localization Evidence Scores
Set type: cellular component
Association: protein-cellular component associations from automated text-mining of biomedical literature
Measurement: association by text-mining

A protein complex consisting of Prp19 and associated proteins that is involved in the transition from the precatalytic spliceosome to the activated form that catalyzes step 1 of splicing, and which remains associated with the spliceosome through the second catalytic step. It is widely conserved, found in both yeast and mammals, though the exact composition varies. In S. cerevisiae, it contains Prp19p, Ntc20p, Snt309p, Isy1p, Syf2p, Cwc2p, Prp46p, Clf1p, Cef1p, and Syf1p. (Gene Ontology, GO_0000974)

Genes (90):
PRPF19, XAB2, BUD31, CTNNBL1, YJU2, ANKRD52, CDC5L, RBM22, CWC25, BCAS2, EDIL3, PRPF18, PLA2G3, CWC22, SLU7, SULF1, TFIP11, DAGLA, DHX15, PPIL1, DHX8, DBR1, U2AF2, CRNKL1, DNAJC7,
OPCML, SRRM2, POLK, PNISR, CDCA5, GCAT, BHLHE22, ALMS1, SF3A1, NTM, SART3, CHST14, USP4, FLVCR2, PLIN4, NTSR1, EFTUD2, SNW1, PRPF3, ALDH1B1, MAML1, MGLL, EFEMP1, B4GALNT2, TNFSF9,
HDLBP, SOX5, ADD2, ZNF569, ZNF501, ZNF763, ZNF629, ZNF44, BCL6B, EPGN, PITX1, PDCL, ZNF436, ADO, KCNJ3, PSMA7, MBL2, SIL1, ERCC2, CPT1A, PRKAR1A, WEE1, ASCL1, PNLIP, RBP1,
DNAJC5, ZNF135, TRIM37, PIK3CA, AKT2, HPX, ZKSCAN7, APC, CSF1R, PLIN1, AICDA, ADM, KLF10, LIPE, RNASEH2A
